abnormal bone marrow cavity morphology
Rattus norvegicus, Rat Genome Database, Mammalian Phenotype annotations

any structural anomaly of the medullary cavities of the bones

Identifier: MP:0000065
Synonyms: abnormal bone medullary cavity morphology
Parent terms: is a abnormal bone structure

Genes whose perturbation gives this phenotype (1):
- Csf1 (colony stimulating factor 1): PMID:12379742
